Organism: Homo sapiens
Source: ChEA3 tissue library, other lower GI
Content: genes co-expressed with the factor in samples of this tissue

Co-expressed genes (300):
PPP3R1 G3BP2 FAM8A1 DESI2 RB1 ZBTB2 FBXO11 MARCHF5 RNF11 SLC25A46 KCTD9 LANCL1 ZMYND11 TWF1 UBE2G1 SEL1L TNKS2 RRM2B TMEM87B PPP3CB IPO7 PAIP1 CNOT6 CPNE3 TMX3
ZNF664 ZBTB33 VAMP7 ARF6 PPP4R3B CUL4B MINPP1 YES1 TRMT1L CGGBP1 DCUN1D4 AZIN1 UBQLN1 UBP1 UBA5 HS2ST1 ZXDB UBTD2 ATAD1 WDR26 YWHAQ ARL15 DPP8 TMED7 GABPA
NEMP1 CAPZA1 RNF139 PDCD6IP SPATA31H1 SCARB2 BPNT2 PRDM10 CPOX UBA3 PUM2 ELMOD2 WAC SOS1 BTBD1 USO1 CDC50A AGL NFYA UBE2D3 FKTN STT3B GSK3B SLC71A1 GDI2
FAM20B ZC3H7A ETV3 PLPP6 SLC30A9 EFR3A FBXW2 TAF5 BMI1 DCLRE1A ZNF770 SCYL2 FMR1 RBM18 MANEA C2CD5 EPM2AIP1 SLC22A15 C5orf22 STRN SMARCA5 ZKSCAN8 NAA30 TMED2 VPS26A
PJA2 MOSPD2 TNPO1 TMEM117 RAB5A MBTD1 FAR1 IMPACT RNF38 C5orf15 IPO8 CMTR2 YWHAZ SLC25A36 LEMD3 BNIP2 AK3 RAB14 CCNJ QKI NDFIP1 SMIM13 DCK DDX3X RWDD4
TRAPPC13 ARL1 ZNF25 RAB12 MICU2 RAB10 TMEM263 PHF10 ABCE1 IREB2 GNAQ PAK2 YTHDC2 SLC25A40 MAP3K7 HNRNPK YWHAG UBXN7 PIGK FEM1C CD46 PNRC2 PURB RBM27 PTPN11
ZHX1 ACTR2 ARMC1 SRSF1 DCTN4 DIPK2A PRKAR1A PYURF FAM13B TMEM64 PRKCI GRSF1 MTMR6 WDFY1 RANBP9 C6orf120 ZMPSTE24 CUL3 MEX3C TM9SF2 ZNF449 MAN2A1 KIF5B LYSMD3 PICALM
FEM1B EXOC5 TTC13 CSDE1 NUDT21 CLDN12 CDKN1B SRP9 ZBTB6 NUDT12 TMEM123 FAM111A VAMP4 GTF2A1 CD164 TBCEL FOXJ3 ZNF12 PRRC1 CANX OSBPL11 PRKAA1 MTFR1 MYSM1 ITGB1
ARMCX3 POLR2M INTS6L ZDHHC17 RAD23B TMED8 ATP6V1C1 ZDHHC20 NEDD1 SC5D DCUN1D1 NEK7 MMGT1 FBXL17 IGIP GXYLT1 AGPS PPP1CB ABHD13 POT1 ZBTB26 DDHD2 NXT2 MAPK8 PCMTD2
CUL2 TWSG1 RIMOC1 UBE4A MEGF9 PAFAH1B1 SCOC FBXO3 PAX6 EIF3E UBE2J1 DCAF17 SEPTIN10 ITGAV HSPA4 PPTC7 FBXL3 HNRNPH2 FRS2 DDX6 SGPP1 TOMM70 ORMDL1 RCOR3 BZW1
TOP2B PRKD3 TLK1 DYNC1LI2 EGLN1 LIN9 RMP64 YIPF6 MSL2 SH3GLB1 TMEM200A NRAS RAB6A GNPDA2 SLC30A6 CREBZF RBBP9 TIGD7 VTA1 CEP120 VN1R81P INTS8 ADAM10 STAM2 ERGIC2
EIF2A PITPNB SERINC1 SS18 POGLUT3 RAP2A OPA1 NDUFA5 TBC1D23 CBFB SLC71A2 CNEP1R1 TRAPPC6B SIRT1 FBXO28 NFYB UBL3 TSLIG3B TTC14 C21orf140 ZNF24 DCAF16 PTBP3 RNF146 GSPT1

Transcription factor: ZFP91 (ZFP91 zinc finger protein, atypical E3 ubiquitin ligase)
